ZNF696
Homo sapiens, Enrichr library BioPlex 2017

Set type: proteins that physically interact with the named protein or belong to its complex
Resource: http://bioplex.hms.harvard.edu/

Genes (12):
RGS20, THBS2, SPINT2, VTN, GPR156, KCTD17, VWCE, TINAG, TNFRSF19, GGPS1, IGFBP1, EFEMP1
